purine nucleotide metabolic process
Danio rerio, Gene Ontology annotations

The chemical reactions and pathways involving a purine nucleotide, a compound consisting of nucleoside (a purine base linked to a deoxyribose or ribose sugar) esterified with a phosphate group at either the 3' or 5'-hydroxyl group of the sugar.

Identifier: GO:0006163
Synonyms: purine nucleotide metabolism
Parent terms: is a nucleotide metabolic process; is a purine-containing compound metabolic process
Child terms with annotated genes: purine nucleotide biosynthetic process (84); purine nucleotide catabolic process (38); NADP+ metabolic process (10); purine ribonucleotide metabolic process (101); purine deoxyribonucleotide metabolic process (9); NAD+ metabolic process (23); cyclic purine nucleotide metabolic process (34)
Aspect: biological process
Evidence codes: IEA electronic annotation

Genes annotated directly: involved in, IEA (6):
gck, nmnat3, guk1a, nt5c2b, nt5c2a, nmnat1

Further genes annotated to more specific terms (136):
- adcy1b (adenylate cyclase 1b)
- adcy2a (adenylate cyclase 2a)
- adcy2b (adenylate cyclase 2b (brain))
- adcy3a (adenylate cyclase 3a)
- adcy3b (adenylate cyclase 3b)
- adcy5 (adenylate cyclase 5)
- adcy6a (adenylate cyclase 6a)
- adcy6b (adenylate cyclase 6b)
- adcy7 (adenylate cyclase 7)
- adcy9a (adenylate cyclase 9a)
- adpgk2 (ADP-dependent glucokinase 2)
- adsl (adenylosuccinate lyase)
- adss1 (adenylosuccinate synthase 1)
- adss2 (adenylosuccinate synthase 2)
- adss2l (adenylosuccinate synthase 2, like)
- afmid (arylformamidase)
- ak1 (adenylate kinase 1)
- ak2 (adenylate kinase 2)
- ak3 (adenylate kinase 3)
- aldob (aldolase, fructose-bisphosphate B)
- aldoca (aldolase, fructose-bisphosphate C, a)
- aldocb (aldolase, fructose-bisphosphate C, b)
- ampd2a (adenosine monophosphate deaminase 2a)
- ampd2b (adenosine monophosphate deaminase 2b)
- ampd3a (adenosine monophosphate deaminase 3a)
- aspdh (aspartate dehydrogenase domain containing)
- atp5f1c (ATP synthase F1 subunit gamma)
- atp5f1e (ATP synthase F1 subunit epsilon)
- atp5mf (ATP synthase membrane subunit f)
- atp6v1ab (ATPase H+ transporting V1 subunit Ab)
- becn1 (beclin 1, autophagy related)
- ccdc18 (coiled-coil domain containing 18)
- dck (deoxycytidine kinase)
- dguok (deoxyguanosine kinase)
- dnph1 (2'-deoxynucleoside 5'-phosphate N-hydrolase 1)
- eno1a (enolase 1a, (alpha))
- eno4 (enolase 4)
- g6pd (glucose-6-phosphate dehydrogenase)
- gapdh (glyceraldehyde-3-phosphate dehydrogenase)
- gc2 (guanylyl cyclase 2)
- gmps (guanosine monophosphate synthase)
- gpia (glucose-6-phosphate isomerase a)
- gpib (glucose-6-phosphate isomerase b)
- gucy1a2 (guanylate cyclase 1 soluble subunit alpha 2)
- gucy1b2 (guanylate cyclase 1, soluble, beta 2)
- gucy2ca (guanylate cyclase 2Ca)
- gucy2cb (guanylate cyclase 2Cb)
- gucy2d (guanylate cyclase 2D, retinal)
- gucy2f (guanylate cyclase 2F, retinal)
- gucy2g (guanylate cyclase 2g)
- h6pd (hexose-6-phosphate dehydrogenase/glucose 1-dehydrogenase)
- haao (3-hydroxyanthranilate 3,4-dioxygenase)
- hkdc1 (hexokinase domain containing 1)
- impdh1a (inosine monophosphate dehydrogenase 1a)
- impdh1b (inosine monophosphate dehydrogenase 1b)
- impdh2 (inosine monophosphate dehydrogenase 2)
- insra (insulin receptor a)
- kmo (kynurenine 3-monooxygenase)
- kynu (kynureninase)
- mdh1aa (malate dehydrogenase 1Aa, NAD (soluble))
- mdh1b (malate dehydrogenase 1B, NAD (soluble))
- mrpl24 (mitochondrial ribosomal protein L24)
- mt-atp8 (ATP synthase 8, mitochondrial)
- nadk2 (NAD kinase 2, mitochondrial)
- nampt1 (nicotinamide phosphoribosyltransferase 1)
- nampt2 (nicotinamide phosphoribosyltransferase 2)
- nampt3.1 (nicotinamide phosphoribosyltransferase 3, tandem duplicate 1)
- nampt3.2 (nicotinamide phosphoribosyltransferase 3, tandem duplicate 2)
- nampt4.1 (nicotinamide phosphoribosyltransferase 4, tandem duplicate 1)
- naprt (nicotinate phosphoribosyltransferase)
- naxd (NAD(P)HX dehydratase)
- naxe (NAD(P)HX epimerase)
- nme2a (NME/NM23 nucleoside diphosphate kinase 2a)
- nme2b.1 (NME/NM23 nucleoside diphosphate kinase 2b, tandem duplicate 1)
- nme3 (NME/NM23 nucleoside diphosphate kinase 3)
- nme4 (NME/NM23 nucleoside diphosphate kinase 4)
- nme5 (NME/NM23 family member 5)
- nme6 (NME/NM23 nucleoside diphosphate kinase 6)
- nme7 (NME/NM23 family member 7)
- nme9 (NME/NM23 family member 9)
- nmnat2 (nicotinamide nucleotide adenylyltransferase 2)
- nppa (natriuretic peptide A)
- nppb (natriuretic peptide B)
- nppc (natriuretic peptide C)
- npr1a (natriuretic peptide receptor 1a)
- npr1b (natriuretic peptide receptor 1b)
- npr2 (natriuretic peptide receptor 2)
- nudt1 (nudix (nucleoside diphosphate linked moiety X)-type motif 1)
- nudt15 (nudix (nucleoside diphosphate linked moiety X)-type motif 15)
- nudt17 (nudix (nucleoside diphosphate linked moiety X)-type motif 17)
- nudt18 (nudix (nucleoside diphosphate linked moiety X)-type motif 18)
- opa1 (OPA1 mitochondrial dynamin like GTPase)
- paics (phosphoribosylaminoimidazole carboxylase, phosphoribosylaminoimidazole succinocarboxamide synthetase)
- papss2b (3'-phosphoadenosine 5'-phosphosulfate synthase 2b)
- parga (poly (ADP-ribose) glycohydrolase a)
- pargl (poly (ADP-ribose) glycohydrolase, like)
- pde2a (phosphodiesterase 2A)
- pde4a (phosphodiesterase 4A, cAMP-specific)
- pde4bb (phosphodiesterase 4B, cAMP-specific b)
- pde8b (phosphodiesterase 8B)
- pde9ac (phosphodiesterase 9ac)
- pfas (phosphoribosylformylglycinamidine synthase)
- pfkla (phosphofructokinase, liver a)
- pfklb (phosphofructokinase, liver b)
- pfkmb (phosphofructokinase, muscle b)
- pfkpa (phosphofructokinase, platelet a)
- pfkpb (phosphofructokinase, platelet b)
- pgam1b (phosphoglycerate mutase 1b)
- pgd (phosphogluconate dehydrogenase)
- pgls (6-phosphogluconolactonase)
- pkma (pyruvate kinase M1/2a)
- pkmb (pyruvate kinase M1/2b)
- pnp6 (purine nucleoside phosphorylase 6)
- prtfdc1a (phosphoribosyl transferase domain containing 1a)
- ran (RAN, member RAS oncogene family)
- samhd1a (SAM domain and HD domain 1a)
- sarm1 (sterile alpha and TIR motif containing 1)
- shpk (sedoheptulokinase)
- si:cabz01112025.1 (si:cabz01112025.1)
- si:ch211-132f19.7 (si:ch211-132f19.7)
- si:ch211-140m22.7 (si:ch211-140m22.7)
- si:ch73-236c18.8 (si:ch73-236c18.8)
- si:ch73-236c18.9 (si:ch73-236c18.9)
- si:dkey-206f10.1 (si:dkey-206f10.1)
- si:dkey-219c10.4 (si:dkey-219c10.4)
- si:dkey-21c1.4 (si:dkey-21c1.4)
- si:dkey-22n8.3 (si:dkey-22n8.3)
- si:dkey-261j15.2 (si:dkey-261j15.2)
- si:dkey-37g12.1 (si:dkey-37g12.1)
- slc25a13 (solute carrier family 25 member 13)
- slc25a22a (solute carrier family 25 member 22a)
- slc25a22b (solute carrier family 25 member 22b)
- tk2 (thymidine kinase 2)
- tkta (transketolase a)
- tpi1a (triosephosphate isomerase 1a)
- tpi1b (triosephosphate isomerase 1b)
